# restrictive dermopathy 2

Organism: Drosophila melanogaster
Source: Alliance of Genome Resources disease annotations
Evidence codes: IEA electronic annotation

A restrictive dermopathy that has material basis in heterozygous mutation in the LMNA gene on chromosome 1q22.

Associated genes (2):
- Lam (Lamin): implicated via orthology, IEA based on LMNA (Hsa)
- LamC (Lamin C): implicated via orthology, IEA based on LMNA (Hsa)

Identifier: DOID:0070370
Synonyms: lethal restrictive dermopathy 2; RSDM2
Parent terms: is a restrictive dermopathy
